# DAZOMET

Organism: Homo sapiens
Source: Probes & Drugs

Targets (4):
- ALDH1A1 (aldehyde dehydrogenase 1 family member A1): biochemical pActivity 4.4
- FFP: biochemical pActivity 4.35
- HSD17B10 (hydroxysteroid 17-beta dehydrogenase 10): biochemical pActivity 5.0
- RORC (RAR related orphan receptor C): biochemical pActivity 5.25
